# ZNF449 (zinc finger protein 449)

Organism: Homo sapiens
Source: ChEA3 tissue library, skin
Content: genes co-expressed with the factor in samples of this tissue

Co-expressed genes (300):
AC010904.1 RP5-1068B5.1 RP11-707G14.8 RP11-100G15.7 SEM1P1 SNRPCP11 RP11-63E16.1 SRP68P2 FABP3 RP11-972P1.8 GRB14 RPL23AP80 PPIAP10 ALG1L3P RP11-49C9.2 C1DP2 AIRIM AC254788.1 RP11-496H1.1 IGBP1P4 RPL26P30 RP11-646I19.1 BBS7 RP11-298C3.2 QNG1
GDAP1L1 LUZP4P1 ATF4P1 ATF4P2 RP11-659G9.1 RP11-137D19.1 TNRC18P2 TUBBP10 CDH12P2 NAALAD2 PIGB RP4-682C21.2 SNRPCP1 RPS4Y2 DUTP1 HSPA13 CYP2D7 GUCA1A HNRNPA1P68 RPS27P23 CASP3P1 LYSMD3 AC009961.5 CTD-2619J13.1 ABHD13
RPL31P7 GS1-164F24.1 ZNF235 GPR179 TAS2R10 CTD-2210A23.1 RP11-1148O4.1 RPS16P5 CRYBA4 RP11-114M5.3 RP11-1174L13.2 RPL31P28 PTMAP6 AK6P1 VPS50 YWHABP2 CTB-16J4.1 ZFAND1 ACTN4P2 TOB2P1 MAP2K1P1 RBMXL1 PNPT1P1 ZBTB41 NIPSNAP3A
AC013474.4 PRPSAP2 KCNK17 SSX13P ENPP2 FHIP2A RP11-866E20.1 PRPF39 SGTB RP11-360O19.5 FGFR1OP2 ZNF718 PAX4 RPL4P1 IQCB2P ZFX CD164 ULK4P1 PDCL3P4 APOH FDPSP3 ZNF232 PPP1R11P1 RP11-146B14.1 CDKL3
PPIAP27 IGDCC4 AC092835.2 PIGF PSMD10 CARNMT1 BTN3A1 SCOC RP11-235E17.5 DCPH1 HNRNPCP8 TRDMT1 UFM1 RP11-6B19.3 PPP2R5C UBXN2B RP11-677N16.1 ZFP90 CUL5 PTGR3 RPS23P1 CTB-1048E9.7 RP11-4K3__A.3 SAMTOR CTA-242H14.1
IDI1 RPL23AP3 SULT1A2 CTD-2620I22.2 RPL38P4 RP11-312J18.3 RP11-144O23.22 RP11-220I1.4 SLC33A1 UFL1 RP11-1149M3.2 FGF20 CSGALNACT2 ZNF300P1 RP11-832N8.1 METTL14 UPF2 UBE2CP3 EMC2 RP11-420C9.1 STAM2 RAD17 DYNLT5 RPL35AP23 NAT1
CTD-2165H16.3 NRADDP PPIL4 RP11-401E9.3 NRBF2P5 RFFL MMAA AC079809.2 SLC66A1LP FABP3P2 GNG10 PRRG1 RP11-307F22.2 SOWAHA MTND5P25 MIA-RAB4B MAP3K4 RNF2 RP11-762B21.5 TMX3 CTD-2336H13.1 TSNAX ING3 TRMT61B BEND3P1
RP11-1036F1.1 RP11-145E5.5 OMA1 RP3-522P13.1 ADAM10 RP11-762I7.5 C1D ARL13B ZNF501 RP11-678B3.1 RP11-386G11.11 HNRNPMP2 MRPL40P1 TPM3P6 AC138517.4 PEX12 KIAA1586 RPS7P9 TULP2 PSMA6P1 PPP2R3C DNAH8 RP11-82O19.2 PTPDC1 FDPSP8
NXT1P1 H2BP6 PSMD10P3 RP11-266L9.4 SAMD8 RP11-681L4.2 DASS-312M4.10 TRIM37 CNOT7P1 GINM1 THAP5P1 EIF4A1P9 DCLRE1A NPM1P37 POLI PIGFP1 ATP5MC1P7 NPIPB11 RP11-405F3.2 CCDC175 HFM1 AC016716.1 PCNP FDFT1 RP1-172N19.4
CAPZA2 ZNF432 RPS23P3 PGC CEP20 RPS3AP1 RP13-512J5.1 NCK1 RPL34P18 RP11-460G11.2 ABHD10 HSD17B11 CTD-2290C23.1 SETP9 RP11-767N6.2 ABCE1 ZMYM5 NUCB2 THAP1 RP11-75L1.2 GTF2IP14 CDC23 RP11-389O22.5 GIMD1 RP11-325L12.3
RP11-612J15.3 MTND4P16 HMGB1P1 AC008155.1 RPL7AP15 PCBP2P1 RPL12P8 RIOK2 PEX2 SPAG16 RP11-651P23.2 RP11-258C19.4 RPL9P28 KBTBD2 RP11-589F5.4 COX6B1P1 CFAP418 RPL31P41 CLDN12 NIF3L1 TCAIM TRUB1 HBP1 ZNF72BP FNDC7
AL365273.1 ARFGAP3 ASF1A TAF12 MARK3P1 CPNE3 ATP6V1A GABPA RP11-174O3.1 KIF3A RP11-471G13.2 GAPDHP73 SAMD5 RPL5P30 RP1-290I10.2 RPL37P1 UBE2D1 ARL1 ACBD3 CTD-2008P7.5 DNAJC25 RP11-131O15.2 PPIAP14 ARL14EP USP16
